cancerreview
Homo sapiens, Harmonizome dataset GeneRIF Biological Term Annotations

Set type: biological term
Association: gene-biological term associations from literature-supported statements describing functions of genes
Measurement: association by literature curation

Genes (23):
AURKA, ERBB2, GLI2, GSTM1, GSTP1, GSTT1, HIF1A, IGFBP1, KCNA5, LEP, MUC1, MYC, PLA2R1, PRKD1, PROM1, PTEN, PTHLH, RAD51C, SMO, SOCS3, TBX2, TGFB1, XRCC1
